# NONHSAG005566

Organism: Homo sapiens
Source: miEAA, NPInter mature

microRNAs (24):
- hsa-miR-103a-2-5p
- hsa-miR-129-5p
- hsa-miR-136-3p
- hsa-miR-141-3p
- hsa-miR-149-3p
- hsa-miR-15b-5p
- hsa-miR-16-1-3p
- hsa-miR-186-3p
- hsa-miR-195-3p
- hsa-miR-200a-5p
- hsa-miR-3064-3p
- hsa-miR-30b-3p
- hsa-miR-30d-3p
- hsa-miR-30e-3p
- hsa-miR-320b
- hsa-miR-320c
- hsa-miR-320d
- hsa-miR-362-5p
- hsa-miR-424-5p
- hsa-miR-4429
- hsa-miR-497-3p
- hsa-miR-500b-5p
- hsa-miR-503-3p
- hsa-miR-6504-3p
